Organism: Rattus norvegicus
Source: SMPDB, Enrichment Map gene sets
Note: members projected from human orthologs

Genes (7):
- Gnaq (G protein subunit alpha q)
- Gnb1 (G protein subunit beta 1)
- Hrh1 (histamine receptor H 1)
- Itpr1 (inositol 1,4,5-trisphosphate receptor, type 1)
- Nfkb1 (nuclear factor kappa B subunit 1)
- Plcb1 (phospholipase C beta 1)
- Prkcb (protein kinase C, beta)

Pathway: Mirtazapine H1-Antihistamine Action
Identifier: SMP0062885
